Set: abnormal leydig cell morphology
Species: Mus musculus (genes given as human orthologs)
Database: Harmonizome dataset MPO Gene-Phenotype Associations
Description: any structural anomaly of the interstitial cells that are found adjacent to the seminiferous tubules in the testicle and produce testosterone in the presence of luteinizing hormone (LH); Leydig cells are polyhedral in shape, display a large prominent nucleus, an eosinophilic cytoplasm and numerous lipid-filled vesicles (Mammalian Phenotype Ontology, MP_0002786)
Link: http://www.informatics.jax.org/searches/Phat.cgi?id=MP:0002786
Set type: phenotype
Association: gene-phenotype associations from phenotyping studies of knockout mice
Measurement: association by various assays depending on phenotype

Genes (62):
- GNRHR (gonadotropin releasing hormone receptor)
- LHB (luteinizing hormone subunit beta)
- ACOX1 (acyl-CoA oxidase 1)
- NKX2-1 (NK2 homeobox 1)
- DDX25 (DEAD-box helicase 25)
- NR0B1 (nuclear receptor subfamily 0 group B member 1)
- DHH (desert hedgehog signaling molecule)
- ARX (aristaless related homeobox)
- PLEKHA1 (pleckstrin homology domain containing A1)
- SIRT1 (sirtuin 1)
- ASPM (assembly factor for spindle microtubules)
- E2F1 (E2F transcription factor 1)
- ZBTB16 (zinc finger and BTB domain containing 16)
- KIT (KIT proto-oncogene, receptor tyrosine kinase)
- SULT1E1 (sulfotransferase family 1E member 1)
- SAFB (scaffold attachment factor B)
- FANCA (FA complementation group A)
- AMH (anti-Mullerian hormone)
- BDKRB2 (bradykinin receptor B2)
- CNOT7 (CCR4-NOT transcription complex subunit 7)
- BCL2L2 (BCL2 like 2)
- E2F6 (E2F transcription factor 6)
- RNF168 (ring finger protein 168)
- CDKN2C (cyclin dependent kinase inhibitor 2C)
- BCS1L (BCS1 ubiquinol-cytochrome c reductase complex chaperone)
- BMP8B (bone morphogenetic protein 8b)
- XPA (XPA, DNA damage recognition and repair factor)
- GNRH1 (gonadotropin releasing hormone 1)
- CLCN2 (chloride voltage-gated channel 2)
- AMHR2 (anti-Mullerian hormone receptor type 2)
- FANCM (FA complementation group M)
- EGR1 (early growth response 1)
- KITLG (KIT ligand)
- STAR (steroidogenic acute regulatory protein)
- CYP19A1 (cytochrome P450 family 19 subfamily A member 1)
- KIF18A (kinesin family member 18A)
- KISS1 (KiSS-1 metastasis suppressor)
- GATA4 (GATA binding protein 4)
- SH2B1 (SH2B adaptor protein 1)
- FANCG (FA complementation group G)
- MAP7 (microtubule associated protein 7)
- PATZ1 (POZ/BTB and AT hook containing zinc finger 1)
- MEN1 (menin 1)
- WWOX (WW domain containing oxidoreductase)
- SIX5 (SIX homeobox 5)
- EGR4 (early growth response 4)
- NR5A1 (nuclear receptor subfamily 5 group A member 1)
- AR (androgen receptor)
- CDK4 (cyclin dependent kinase 4)
- SGPL1 (sphingosine-1-phosphate lyase 1)
- BGLAP (bone gamma-carboxyglutamate protein)
- PTDSS2 (phosphatidylserine synthase 2)
- FAM20C (FAM20C golgi associated secretory pathway kinase)
- PROKR2 (prokineticin receptor 2)
- ING2 (inhibitor of growth family member 2)
- ACSBG1 (acyl-CoA synthetase bubblegum family member 1)
- NHLH2 (nescient helix-loop-helix 2)
- KISS1R (KISS1 receptor)
- FGF9 (fibroblast growth factor 9)
- LHCGR (luteinizing hormone/choriogonadotropin receptor)
- INS (insulin)
- TAF4B (TATA-box binding protein associated factor 4b)
